Organism: Mus musculus
Source: miEAA, miRWalk GO mature

microRNAs (12):
mmu-miR-136-5p, mmu-miR-149-5p, mmu-miR-181a-5p, mmu-miR-223-3p, mmu-miR-26a-5p, mmu-miR-297a-5p, mmu-miR-30e-5p, mmu-miR-324-3p, mmu-miR-340-5p, mmu-miR-425-5p, mmu-miR-758-3p, mmu-miR-7b-5p

microRNA set: GO0030659 cytoplasmic vesicle membrane
